chloride:monoatomic cation symporter activity (GO:0015377)
Homo sapiens, miEAA, GO Annotations indirect mature

microRNAs (15):
hsa-miR-4789-5p hsa-miR-3941 hsa-miR-190a-3p hsa-miR-935 hsa-miR-30a-5p hsa-let-7c-5p hsa-miR-329-3p hsa-miR-603 hsa-miR-5011-5p hsa-miR-8485 hsa-miR-362-3p hsa-miR-6504-3p hsa-miR-5580-3p hsa-miR-4719 hsa-miR-16-5p
